microRNA: hsa-miR-27a-3p (part 1 of 4)
Species: Homo sapiens
Database: DIANA-TarBase v9

Genes raised by the microRNA, by Western Blot, qPCR (1):
SP4

Targets supported by Biotin-Microarrays (1):
SATB2

Targets supported by Biotin-Microarrays, Chimeric fragments, HITS-CLIP, Luciferase Reporter Assay, PAR-CLIP (1):
- SPRY2 (sprouty RTK signaling antagonist 2)

Targets supported by Biotin-Microarrays, HITS-CLIP, Luciferase Reporter Assay (1):
- PPARG (peroxisome proliferator activated receptor gamma)

Targets supported by Biotin-Microarrays, HITS-CLIP, Luciferase Reporter Assay, Western Blot (1):
FOXO1

Targets supported by Biotin-Microarrays, HITS-CLIP, PAR-CLIP (2):
FBXW7, RXRA

Targets supported by Biotin-Seq (1):
PPP2R2B

Targets supported by Biotin-Seq, PAR-CLIP (1):
- PRKAG1 (protein kinase AMP-activated non-catalytic subunit gamma 1)

Targets supported by CLASH, Chimeric fragments, HITS-CLIP, qCLASH (1):
ETNK1

Targets supported by CLASH, HITS-CLIP (1):
TRAM1

Targets supported by CLASH, HITS-CLIP, Microarrays, PAR-CLIP, qCLASH (1):
- PXN (paxillin)

Targets supported by CLASH, HITS-CLIP, PAR-CLIP, qCLASH (10):
- AKAP12 (A-kinase anchoring protein 12)
- ASPH (aspartate beta-hydroxylase)
- DCBLD2 (discoidin, CUB and LCCL domain containing 2)
- HSPA9 (heat shock protein family A (Hsp70) member 9)
- MIDN (midnolin)
- NLN (neurolysin)
- SEMA7A (semaphorin 7A (JohnMiltonHagen blood group))
- SUCO (SUN domain containing ossification factor)
- XPO7 (exportin 7)
- ZFP36 (ZFP36 zinc finger CCCH-type)

Targets supported by CLASH, HITS-CLIP, qCLASH (2):
GFPT1 U2AF1

Targets supported by Chimeric fragments (5):
C2orf69, FAM107B, FAM171B, GLI2, TIAM1

Targets supported by Chimeric fragments, HITS-CLIP (4):
DCTN2 EDEM3 POC1B-GALNT4 THRB

Targets supported by Chimeric fragments, HITS-CLIP, Microarrays, PAR-CLIP, qCLASH (1):
ARL4C

Targets supported by Chimeric fragments, HITS-CLIP, PAR-CLIP (8):
- ABHD17C (abhydrolase domain containing 17C, depalmitoylase)
- PEG10 (paternally expressed 10)
- EPB41 (erythrocyte membrane protein band 4.1)
- RORA (RAR related orphan receptor A)
- BEX3 (brain expressed X-linked 3)
- SUPT5H (SPT5 homolog, DSIF elongation factor subunit)
- LIFR (LIF receptor subunit alpha)
- TMEM9B (TMEM9 domain family member B)

Targets supported by Chimeric fragments, HITS-CLIP, PAR-CLIP, qCLASH (10):
ARL6IP1, FAM193B, LONP2, MIER3, MOB1A, PMAIP1, SELENON, SNRNP27, TNPO1, TSPYL1

Targets supported by Chimeric fragments, PAR-CLIP (2):
- SNRK (SNF related kinase)
- MINK1 (misshapen like kinase 1)

Targets supported by ELISA, Microarrays (1):
- IGF1 (insulin like growth factor 1)

Targets supported by HITS-CLIP (2264):
A1CF, A2M, AARS2, AARSD1, AASDH, ABCA5, ABCB1, ABCB6, ABCC1, ABCC8, ABCC9, ABCD3, ABCG1, ABHD13, ABHD17B, ABHD18, ABHD5, ABHD8, ABLIM1, ABLIM3, AC025283.2, ACAT2, ACER3, ACO1, ACOT1,
ACOT13, ACOX2, ACP1, ACP3, ACSF2, ACSL6, ACSS2, ACTL6A, ACTN2, ACTR1B, ACTR3B, ACVR1, ACVR1C, ACVR2A, ADAM17, ADAM21, ADAM23, ADAM33, ADAMTS1, ADAMTS19, ADAMTS20, ADAMTS6, ADAMTS9, ADCY1, ADCY3,
ADCY7, ADCYAP1, ADD3, ADGRB1, ADGRG1, ADGRL3, ADGRV1, ADO, AFAP1L1, AFAP1L2, AFF3, AFG2A, AGBL5, AGFG2, AGGF1, AGK, AGL, AGO4, AGPS, AGTPBP1, AIFM1, AJAP1, AK6, AKAP1, AKAP6,
AKAP7, AKAP9, AKIP1, AL161785.2, ALB, ALDH16A1, ALDH1B1, ALDH1L1, ALDH1L2, ALDH2, ALDH5A1, ALDOA, ALK, ALPK1, ALPK3, AMER2, AMIGO1, AMY2B, ANAPC7, ANGEL2, ANK1, ANK2, ANK3, ANKHD1, ANKMY2,
ANKRD22, ANKRD30A, ANKRD30B, ANKRD36, ANKRD36C, ANKRD42, ANKRD49, ANKRD50, ANKS1B, ANLN, ANO10, ANOS1, ANPEP, ANTXR1, ANTXR2, ANXA2, AOX1, AP5M1, APBB1, APBB2, APC2, APH1B, APMAP, APOL6, APPL1,
AQP4, AQR, ARB2A, ARFRP1, ARHGAP11A-SCG5, ARHGAP18, ARHGAP20, ARHGAP42, ARHGEF10, ARHGEF28, ARHGEF3, ARHGEF9, ARID1B, ARL14EP, ARL2-SNX15, ARL2BP, ARL4A, ARL6, ARL6IP5, ARMC1, ARMC2, ARMCX1, ARMCX3, ARMH1, ARPC4-TTLL3,
ARPIN-AP3S2, ARPP21, ARSJ, ASAH1, ASPM, ASPSCR1, ASTN1, ASXL3, ATAD2B, ATAD3A, ATAD3B, ATAD3C, ATF7, ATF7-NPFF, ATG14, ATM, ATP10D, ATP11B, ATP11C, ATP13A1, ATP1A2, ATP2B1, ATP2B2, ATP5F1E, ATP6V0A2,
ATP6V1A, ATPSCKMT, ATR, ATRNL1, ATXN3, ATXN7, ATXN7L1, ATXN7L3B, AVL9, B3GALNT1, B3GALNT2, B3GALT1, B3GAT2, B3GNT2, B4GALT7, BAG5, BAIAP2, BAMBI, BBIP1, BBOX1, BBS1, BCAN, BCAS3, BCAT2, BCCIP,
BCL10, BCL2L2-PABPN1, BCLAF3, BEX2, BHLHE41, BICD1, BICRAL, BIN1, BIRC2, BIVM-ERCC5, BLM, BLOC1S5-TXNDC5, BLTP3B, BMAL2, BMP2K, BMP7, BORA, BORCS8-MEF2B, BPHL, BRAP, BRCA1, BRCA2, BRD7, BRINP1, BRINP3,
BRK1, BRSK1, BTAF1, BTG3, BTRC, BZW1, C11orf87, C11orf96, C14orf132, C19orf44, C19orf53, C1GALT1C1, C1GALT1C1L, C1orf226, C1QL3, C1QTNF1, C1S, C21orf91, C22orf39, C2CD4A, C2CD5, C2orf15, C3, C4A, C4B,
C4orf54, C5, C5orf34, C6orf89, C9orf72, CA10, CA8, CAB39, CAB39L, CABP1, CABYR, CACNA1B, CACNA1F, CACNA2D1, CACNG8, CACYBP, CADM4, CADPS, CADPS2, CALCOCO1, CALCRL, CAMK1G, CAMK2A, CAMK2G, CAMKV,
CAND2, CAP2, CAPN7, CARMIL1, CASKIN2, CASP2, CASP9, CASZ1, CATSPERB, CBFA2T2, CBLL1, CBLN1, CBR4, CCBE1, CCDC117, CCDC125, CCDC136, CCDC149, CCDC169-SOHLH2, CCDC181, CCDC186, CCDC68, CCDC7, CCDC85A, CCDC88A,
CCDC92, CCNC, CCNE2, CCNI2, CCNY, CCP110, CCPG1, CCSER1, CCSER2, CCZ1, CD93, CDAN1, CDC14B, CDC23, CDC37L1, CDC7, CDH10, CDH12, CDH2, CDIP1, CDK10, CDK14, CDK19, CDK5R1, CDKL2,
CDKN2AIP, CDO1, CDYL2, CEACAM6, CECR2, CELF3, CELF4, CEMIP, CENPE, CENPI, CENPL, CEP104, CEP126, CEP170, CEP57L1, CEP68, CEP95, CEPT1, CERS6, CES1, CFAP206, CFAP96, CFDP1, CFH, CGRRF1,
CHCHD4, CHD6, CHGA, CHM, CHMP3, CHMP4B, CHMP5, CHST2, CILP, CIP2A, CISD1, CKMT2, CLASP1, CLASP2, CLCN4, CLCN5, CLEC16A, CLEC2D, CLEC6A, CLMP, CLN6, CLSPN, CLSTN2, CLSTN3, CLVS2,
CMTM4, CNDP1, CNDP2, CNNM1, CNOT2, CNOT6L, CNR1, CNTN4, CNTNAP2, CNTNAP4, CNTNAP5, COBL, COG2, COL11A1, COL14A1, COL15A1, COL21A1, COL5A1, COL6A2, COL6A3, COL6A5, COLEC12, COMMD3-BMI1, COP1, COPB1,
COPG1, COPG2, COQ3, COQ7, CORO2B, CORO7-PAM16, CP, CPA1, CPB1, CPNE4, CPS1, CPT2, CPTP, CRACDL, CRBN, CREB3L1, CRIPT, CRISP3, CRISPLD2, CRYAB, CRYM, CS, CSDC2, CSF3, CSMD1,
CSMD2, CSMD3, CSNK2A3, CSNK2B, CSPG4, CSRP1, CSRP2, CSRP3, CSTF2, CTDNEP1, CTDP1, CTNNA2, CTSO, CUL4A, CX3CL1, CXXC5, CYBC1, CYFIP2, CYLD, CYP20A1, CYP7B1, CYRIA, CYYR1, CZIB, DAAM1,
DAGLB, DAPK1, DARS1, DARS2, DBNL, DBT, DCAF10, DCAF16, DCC, DCHS1, DCLK2, DCLRE1B, DCLRE1C, DCPS, DCUN1D1, DCUN1D5, DCXR, DDHD2, DDX51, DDX60L, DELE1, DENND11, DENND4C, DENR, DEPDC5,
DERL2, DES, DESI2, DGKB, DGKE, DGKI, DGLUCY, DGUOK, DHRS11, DHRS12, DHX29, DHX37, DHX40, DHX9, DIABLO, DIP2C, DIRAS2, DLAT, DLD, DLG2, DLGAP2, DLGAP5, DLK2, DLX5, DMTF1,
DMXL2, DNAAF9, DNAH5, DNAJB5, DNAJC10, DNAJC14, DNAJC16, DNAJC18, DNAJC22, DNAJC24, DNAJC6, DNAL1, DNASE1L1, DNER, DPAGT1, DPF3, DPH3, DPM3, DPP10, DPP6, DR1, DRD1, DRG2, DSTN, DTNA,
DTX3L, DTX4, DUS2, DUS4L-BCAP29, DUSP1, DYNC1I1, DYNC2H1, DYNLRB1, DZIP1, EAF1, EBF3, ECM1, ECPAS, EDNRB, EEF1E1-BLOC1S5, EEFSEC, EEPD1, EFEMP1, EFNA1, EFR3B, EGFLAM, EHHADH, EID1, EIF1AY, EIF1B,
EIF2A, EIF2AK3, EIF2B3, EIF2D, EIF2S3B, EIF3E, EIF3F, EIF4A1, EIF4E, EIF4E3, EIF4G3, EIF5A2, ELAPOR1, ELAPOR2, ELAVL2, ELK3, ELN, ELOVL2, ELOVL4, ELOVL7, ELP1, ELP2, ELP4, EME1, EMILIN1,
EML2, EMP1, ENC1, ENDOD1, ENG, ENOPH1, ENOSF1, ENPP1, ENPP2, ENPP4, ENPP5, ENSG00000125695, ENSG00000167807, ENSG00000196826, ENSG00000203546, ENSG00000213204, ENSG00000249209, ENSG00000251537, ENSG00000251569, ENSG00000255835, ENSG00000256349, ENSG00000256566, ENSG00000256950, ENSG00000257207, ENSG00000257921,
ENSG00000258529, ENSG00000258653, ENSG00000259529, ENSG00000259753, ENSG00000260342, ENSG00000261915, ENSG00000262304, ENSG00000264058, ENSG00000267120, ENSG00000267618, ENSG00000268083, ENSG00000268643, ENSG00000269693, ENSG00000269755, ENSG00000270149, ENSG00000272772, ENSG00000272897, ENSG00000273171, ENSG00000273217, ENSG00000273398, ENSG00000276418, ENSG00000282034, ENSG00000282278, ENSG00000283782, ENSG00000284057,
ENSG00000284341, ENSG00000284461, ENSG00000284820, ENSG00000284952, ENSG00000284989, ENSG00000285000, ENSG00000285245, ENSG00000285253, ENSG00000285330, ENSG00000285404, ENSG00000285444, ENSG00000285505, ENSG00000285542, ENSG00000285547, ENSG00000285635, ENSG00000285708, ENSG00000285839, ENSG00000285953, ENSG00000285991, ENSG00000286001, ENSG00000286192, ENSG00000287694, ENSG00000287856, ENSG00000288208, ENSG00000288520,
ENSG00000288591, ENSG00000288637, ENSG00000288710, ENSG00000288721, ENSG00000288725, ENSG00000288894, ENSG00000289690, ENSG00000289697, ENSG00000289720, ENSG00000289761, ENSG00000290146, ENSG00000290183, ENSG00000290230, ENTPD2, ENTPD3, ENTPD5, ENTR1, EPB41L2, EPB41L3, EPHA4, EPHA5, EPHA7, EPHA8, EPHB1, EPHB2,
EPOP, ERC2, ERCC5, ERCC6L, ERG, ERGIC2, ERI2, ERMN, ERMP1, ERP44, ESF1, ESR1, ESRRG, ESYT2, ETFRF1, EVL, EWSR1, EXD2, EXOC2, EXOC6, EXOC6B, EXOSC4, EXOSC9, EXT2, EXTL2,
FA2H, FAH, FAHD2A, FAM114A2, FAM117B, FAM163B, FAM177A1, FAM184A, FAM47E-STBD1, FAM53A, FAM8A1, FANCA, FANCE, FANCM, FARP1, FAXC, FBLN1, FBLN5, FBLN7, FBXL15, FBXL17, FBXL20, FBXO10, FBXO16, FBXO33,
FBXO34, FBXO42, FBXW4, FCHO2, FEM1C, FGB, FGD6, FGF12, FGF13, FGFR1, FHIP1A, FIG4, FKBP10, FKTN, FMN1, FMNL3, FMOD, FNIP1, FOCAD, FOLR1, FOXD1, FOXG1, FOXO3B, FOXP1, FOXRED1,
FRA10AC1, FRAT1, FREM1, FRMPD3, FRRS1, FRY, FST, FUBP1, FUT9, FXYD6, FZD1, G3BP2, G6PC1, GAB2, GABBR2, GABRB1, GAD1, GALNT10, GALNT11, GALNT13, GALNT18, GALNT3, GAPVD1, GAR1, GART,
GATAD2B, GATB, GBA1, GCH1, GCLM, GDF11, GDF6, GFM1, GFPT2, GFRA1, GGT1, GIMAP1-GIMAP5, GIMAP7, GINM1, GJA5, GLB1, GLCCI1, GLRA1, GLRA3, GMPS, GNAO1, GNAZ, GNB4, GNG2, GNG4,
GNG7, GNPAT, GNPTAB, GOLGA1, GOLGA4, GOLIM4, GOPC, GORASP2, GOT2, GPAT3, GPATCH4, GPATCH8, GPD1L, GPR135, GPR37L1, GPRASP2, GPRC5B, GPRIN3, GPSM2, GPX8, GRB10, GREB1, GRIA1, GRIA2, GRIA4,
GRIK3, GRIK5, GRIN2B, GRIN3A, GRK3, GRK5, GRM3, GSAP, GSDME, GSPT2, GTF2A2, GUCA1C, GUCY1A1, GUCY1A2, GUF1, H2AC18, H2AC19, H2BC6, H3C2, H3C3, H3C4, HACD1, HACE1, HACL2, HADH,
HAGH, HAND2, HAPLN1, HAS2, HAUS1, HAUS6, HBA1, HBA2, HBEGF, HCN1, HDAC5, HDAC8, HDC, HDGFL3, HEBP2, HECTD2, HECW2, HELLS, HERC3, HGSNAT, HID1, HINFP, HIP1R, HLA-DRB5, HLCS,
HLF, HLTF, HMCN1, HNF4G, HNRNPA1L2, HNRNPH2, HNRNPUL2-BSCL2, HOMER1, HOMEZ, HOXB8, HOXB9, HOXC13, HPS6, HS3ST5, HS6ST3, HSD17B6, HSF2, HSPA12A, HSPA13, HSPA4L, HTR2A, HTT, HUNK, IBTK, ICA1L,
IDH3B, IER2, IER3IP1, IFFO2, IFIT2, IFNAR2, IFRD1, IFT70B, IFT80, IFT81, IFT88, IGF2BP1, IGFBP5, IGFBP7, IGSF3, IKBKB, IKZF3, IKZF5, IL16, IL24, IMMT, IMPA1, IMPACT, INAFM2, ING3,
INO80B-WBP1, INPP1, INPP4A, INSIG2, INSYN1, INTS10, INTS2, INTS6, INTS7, INTS8, IP6K3, IPCEF1, IPPK, IRAG2, IRF2, IRF2BPL, ISCA1, ISL2, ISLR, ISOC1, ISYNA1, ITGA1, ITGA2, ITGA4, ITGA8,
ITPKB, ITPRIPL2, IVNS1ABP, JDP2, JMJD6, KALRN, KANK1, KANSL3, KATNA1, KATNAL1, KATNBL1, KBTBD11-OT1, KBTBD7, KCNA1, KCNA3, KCNA4, KCNA6, KCNC2, KCND2, KCNF1, KCNJ8, KCNMA1, KCNN2, KCNS2, KCTD1,
KCTD11, KCTD16, KCTD21, KCTD8, KDM1B, KDM2B, KDM4C, KDM6A, KHDC4, KHDRBS3, KIAA0319, KIAA0513, KIAA0586, KIAA1549L, KIAA1958, KIF15, KIF1B, KIF24, KIF3C, KIF4A, KIF5A, KIF5C, KIFAP3, KIN, KIZ,
KLC1, KLF12, KLF7, KLF8, KLHL13, KLHL29, KLHL3, KLHL41, KLHL5, KLHL7, KNDC1, KNL1, KPTN, KRIT1, KRT18, KRT5, KRT6A, KRT6C, KYAT3, L1CAM, LAMA2, LAMA4, LANCL2, LANCL3, LARS1,
LARS2, LATS1, LCP2, LDB3, LDHA, LDHAL6B, LFNG, LGALS8, LGI1, LIG3, LIMS3, LIMS3-LOC440895, LIMS4, LIN7A, LINGO2, LIPT1, LMBR1, LMBR1L, LMBRD2, LNPK, LNX1, LOC114841035, LOX, LPAR1, LPIN2,
LRCH1, LRCH2, LRCH4, LRFN3, LRFN4, LRFN5, LRIG1, LRIG3, LRP11, LRP1B, LRR1, LRRC3, LRRC32, LRRC4, LRRC7, LRRC8B, LRRFIP2, LRRTM2, LUC7L2, LYAR, LYN, LZIC, LZTR1, MACIR, MAD2L2,
MADD, MAF1, MAG, MAGED2, MAGI1, MAGI2, MAGIX, MAL, MAMDC2, MAML2, MAN1C1, MAN2A1, MAN2C1, MANEAL, MAOA, MAP1A, MAP2, MAP3K2, MAP3K4, MAP7D2, MAPK10, MAPK4, MAPK8, MAPK8IP2, MAPK9,
MAPT, MARCHF1, MARK1, MARK2, MATR3, MBD5, MBIP, MBNL3, MBTPS2, MCCC1, MCF2L2, MCFD2, MCMBP, ME2, MED12L, MED18, MED23, MED29, MEDAG, MEFV, MEGF10, MEGF6, MEIS2, MELTF, MEMO1,
MERTK, METRN, MEX3B, MFSD2A, MFSD6, MGAT4C, MGAT5, MIA-RAB4B, MIA3, MICB, MICOS10-NBL1, MID1, MID2, MIIP, MINAR1, MIPEP, MITD1, MKRN1, MLH3, MME, MMP1, MMP16, MMP24, MMP3, MMUT,
MN1, MOAP1, MOB3B, MOB4, MOCS2, MOCS3, MON1B, MOSPD3, MPDZ, MPHOSPH9, MR1, MRC2, MRFAP1L1, MRM2, MRO, MROH1, MRPL16, MRPL3, MRPL33, MRPL50, MRPS12, MRPS18C, MRPS21, MRPS28, MRTO4,
MSANTD2, MSANTD3-TMEFF1, MTAP, MTHFS, MTIF2, MTM1, MTMR12, MTMR7, MTMR9, MTNAP1, MTREX, MTRF1, MTSS1, MTURN, MVD, MYCT1, MYLIP, MYO16, MYO1D, MYO6, MYOM2, MYOM3, MYORG, MYOZ1, N4BP2,
N4BP3, NAA16, NAA35, NALCN, NAPB, NARF, NASP, NAT10, NBEA, NBEAL1, NBL1, NBPF8, NBR1, NCAM1, NCAM2, NCAN, NCOA1, NCOA6, NCOA7, NDFIP2, NDRG3, NDST3, NDUFA12, NDUFS1, NDUFS6,
NECAP2, NEDD4, NEDD4L, NEGR1, NEK7, NELFCD, NELL1, NELL2, NEMF, NEMP1, NEMP2, NEO1, NETO1, NETO2, NEU4, NEURL1, NEUROD6, NFASC, NFIA, NFX1, NFXL1, NFYB, NGLY1, NHLRC3, NID1,
NIPA1, NIPA2, NIPSNAP3B, NKD1, NKIRAS1, NKRF, NKX6-2, NLGN1, NLGN3, NLK, NLRP1, NMD3, NMNAT2, NOC4L, NOD1, NOVA1, NPAS1, NPAS2, NPEPL1, NPHP3, NPHP3-ACAD11, NPNT, NPRL3, NR2C1, NR3C2,
NR4A1, NR4A2, NRCAM, NRGN, NRXN1, NRXN3, NSF, NSG1, NSG2, NSMCE3, NT5C1A, NT5E, NUCB2, NUDCD2, NUDT12, NUDT16, NUDT9, NUMB, NUP160, NUP50, NWD2, NXPE3, NXPH1, OAF, OAT,
OBSCN, OBSL1, OGDHL, OGFOD1, OGFRL1, OGN, OGT, OLFM1, OPA1, OPRK1, OPTN, OSBP2, OSBPL8, OTOA, OTUD3, OTUD7A, OVCA2, OXNAD1, OXSR1, P2RX6, P2RX7, P4HA2, P4HTM, PAAF1, PABIR1,
PACS1, PADI2, PAFAH2, PAG1, PAK1, PAK5, PAM, PAN2, PAPLN, PAPSS1, PARD3, PARP6, PARP8, PARVA, PARVB, PATJ, PAWR, PC, PCBD2, PCCB, PCDH18, PCDH19, PCDHA1, PCDHA11, PCDHA12,
PCDHA13, PCDHA2, PCDHA3, PCDHA4, PCDHA5, PCDHA6, PCDHA7, PCDHA8, PCDHA9, PCDHAC1, PCDHAC2, PCDHB11, PCDHGA11, PCDHGA12, PCDHGA3, PCDHGC5, PCF11, PCGF1, PCGF2, PCID2, PCMT1, PCP4, PCSK1, PCSK5, PCYOX1,
PCYT2, PDCD10, PDCD4, PDCD6, PDE6B, PDE7A, PDE8B, PDGFRA, PDGFRB, PDHA1, PDK2, PDK3, PDLIM4, PDPN, PDPR, PDZD2, PECAM1, PELI1, PELI2, PER3, PES1, PET117, PEX5L, PFDN5, PGAP1,
PGBD4, PGM2L1, PGM3, PGP, PGR, PHACTR3, PHF11, PHF14, PHF20L1, PHF3, PHF8, PHTF1, PHTF2, PHYHIPL, PI4KA, PIAS1, PIAS4, PIGA, PIGG, PIGL, PIGU, PIK3C2B, PIK3R1, PINK1, PIP4K2A,
PIP5K1B, PITPNB, PITPNC1, PIWIL2, PKP1, PLA2G12A, PLA2G4C, PLA2G6, PLAA, PLBD1, PLCB1, PLCL1, PLD3, PLD6, PLEKHA6, PLEKHB1, PLEKHG4B, PLIN4, PLPBP, PLPP6, PLPPR1, PLPPR4, PLS1, PLS3, PLTP,
PLXNC1, PM20D2, PMF1-BGLAP, PNMA1, PNMA8A, PNP, PNPLA4, POC1B, POGLUT1, POLD2, POLD3, POLR3D, POMT2, POSTN, POU2F1, PPFIA2, PPFIA4, PPIP5K1, PPM1D, PPM1E, PPM1L, PPP1R11, PPP1R21, PPP1R3D, PPP1R9A,
PPP2R3A, PPP2R5E, PPP3CA, PPP3CB, PPP4R4, PPTC7, PRDM5, PRDX3, PRDX6, PREB, PRELID3B, PRKAR1B, PRKAR2B, PRKCB, PRKCE, PRKCH, PRKRA, PRLR, PRMT7, PROS1, PROSER3, PROX1, PRPF39, PRPF40A, PRRC2B,
PRSS1, PRUNE2, PRXL2A, PSIP1, PSMA6, PSMC2, PSMD4, PTEN, PTER, PTGDS, PTGES, PTGES3L-AARSD1, PTGS2, PTK2B, PTN, PTP4A1, PTP4A3, PTPN11, PTPN12, PTPN14, PTPN23, PTPRB, PTPRC, PTPRE, PTPRO,
PTPRT, PTPRZ1, PXMP2, PYCR2, QPRT, R3HCC1L, RAB18, RAB28, RAB31, RAB33B, RAB39A, RAB4B, RAB4B-EGLN2, RAB5A, RAB6B, RAB6C, RAB6D, RABIF, RAD17, RAD51, RAD51B, RAD52, RAD54L, RADX, RAG1,
RALA, RALGAPA2, RALGPS1, RALY, RALYL, RANBP17, RANBP9, RAPGEF4, RAPGEF5, RAPGEF6, RASA1, RASD1, RASGEF1B, RASGRF2, RASGRP1, RASSF2, RASSF8, RB1CC1, RBBP7, RBBP8, RBBP9, RBFOX2, RBL1, RBM17, RBM27,
RBM27-POU4F3, RBM28, RBM5, RBMS1, RBPMS, RBPMS2, RCAN2, RCAN3, RCN2, RCOR3, RECK, REEP2, RELCH, RELN, REST, RETREG1, REV1, REXO5, RFC2, RFWD3, RFX3, RGL2, RGMA, RGS16, RGS17,
RGS4, RGS7BP, RGS8, RHNO1, RHOBTB1, RHOT1, RIC8B, RIMBP2, RIMS2, RIOK3, RIPK1, RMC1, RNASE1, RNASEK, RNASET2, RNF103-CHMP3, RNF11, RNF112, RNF113A, RNF138, RNF144A, RNF152, RNF167, RNF168, RNF169,
RNF181, RNF20, RNF208, RNF216, RNF228, RNF31, RNF34, RNGTT, ROBO1, ROBO2, ROCK1, RPA3, RPGR, RPGRIP1L, RPL17-C18orf32, RPL21, RPL34, RPS10-NUDT3, RPS15A, RPS20, RPS6KA5, RPS6KC1, RRAS2, RRP12, RSAD1,
RSC1A1, RSRP1, RTCA, RTF1, RTKN2, RTN4RL2, RTTN, RUSC2, RUVBL2, RWDD2A, RWDD3, RXFP3, RXYLT1, RYR2, S100A10, SAA2-SAA4, SAA4, SACK1D, SACK1G, SAP30, SATB1, SAYSD1, SBF2, SCAI, SCAPER,
SCCPDH, SCD5, SCFD2, SCMH1, SCML1, SCN3A, SCN5A, SCN8A, SCO2, SCRN3, SCUBE1, SCYL2, SDCBP, SDK1, SDR39U1, SEC11A, SEC14L3, SEC14L5, SEC24D, SEC61G, SEC63, SECISBP2, SEH1L, SELENBP1, SELENOP,
SEMA3B, SEMA3C, SEMA3G, SEMA5A, SENP3-EIF4A1, SENP6, SERINC3, SERPINB1, SERPINI1, SERTAD3, SERTAD4, SESTD1, SEZ6, SEZ6L, SFMBT2, SFRP1, SFT2D1, SFXN2, SGCB, SGK1, SGSM3, SGTB, SH3BGRL2, SH3BP5, SH3GL2,
SH3GLB1, SH3GLB2, SH3PXD2A, SHANK2, SHANK3, SHC3, SHH, SHISA2, SHKBP1, SHPRH, SHROOM2, SHROOM3, SIAE, SIGLEC9, SIMC1, SIN3A, SIN3B, SIPA1L2, SIRPA, SIX1, SKA1, SKP1, SLC10A6, SLC12A2, SLC12A4,
SLC12A5, SLC16A10, SLC16A13, SLC19A3, SLC1A1, SLC1A2, SLC1A3, SLC22A17, SLC23A2, SLC25A14, SLC25A38, SLC25A43, SLC25A45, SLC26A2, SLC26A4, SLC29A4, SLC2A12, SLC2A3, SLC30A9, SLC33A2, SLC35A4, SLC35F3, SLC38A1, SLC38A10, SLC38A11,
SLC41A3, SLC43A2, SLC4A8, SLC67A2, SLC6A1, SLC6A12, SLC8A1, SLC9A2, SLC9A3, SLC9A7, SLC9D1, SLCO1C1, SLCO5A1, SLF2, SLFN14, SLIT1, SLITRK2, SLITRK4, SLITRK5, SLMAP, SLU7, SMAP1, SMARCA1, SMCHD1, SMIM12,
SMIM17, SMIM48, SMTNL2, SNAI1, SNAP47, SNAPC3, SNPH, SNRPB, SNRPN, SNTG1, SNURF, SNX14, SNX15, SNX2, SNX33, SOAT1, SOBP, SOCS5, SORBS2, SOS2, SOWAHB, SOX6, SOX9, SPCS1, SPECC1L-ADORA2A,
SPIN4, SPMIP1, SPOCK2, SPON1, SPOP, SPOPL, SPOUT1, SPSB1, SRD5A1, SRL, SRPK1, SRR, SSBP2, SSTR2, SSX2IP, ST3GAL5, ST3GAL6, ST6GALNAC2, ST6GALNAC6-1, ST7L, ST8SIA2, ST8SIA6, STAB1, STAC, STAC2,
STAM, STARD13, STARD4, STBD1, STK38, STMN2, STOML1, STOML2, STON2, STRBP, STRN, STT3B, STUB1, STX16-NPEPL1, STX17, STX2, STXBP3, STXBP4, STXBP5, STXBP6, STYX, STYXL1, SUCLA2, SUGP1, SUGP2,
SULT4A1, SUOX, SUPT16H, SUPT20H, SUSD4, SUSD6, SUV39H2, SV2B, SVOP, SWAP70, SYBU, SYDE2, SYK, SYN2, SYN3, SYNGAP1, SYNJ2BP, SYNM, SYNPR, SYNRG, SYT13, SYT16, SYT17, SYT2, SYTL4,
SYTL5, TACSTD2, TADA1, TAF8, TAMM41, TAPT1, TARBP1, TAS2R20, TAS2R43, TASP1, TATDN3, TAX1BP1, TBC1D30, TBC1D9, TBCD, TBCK, TBK1, TBP, TBPL1, TBX4, TCAP, TCEA1, TCEA3, TCEAL1, TCIRG1,
TCTN2, TDP1, TDRD1, TDRD7, TDRD9, TDRKH, TECPR2, TEFM, TEK, TENM3, TENT2, TENT4A, TESK2, TESPA1, TET2, TEX30, TF, TFAP2C, THADA, THAP10, THBS3, THG1L, THNSL1, THRAP3, THSD4,
THSD7B, THUMPD3, THY1, TIAM2, TICAM2, TIE1, TIFA, TIGD1, TIMM10B, TIMM17A, TIMM17B, TIMM9, TIMP3, TKFC, TLCD4, TLCD4-RWDD3, TLK1, TLK2, TLN2, TLNRD1, TLR7, TM7SF3, TM9SF4, TMA7B, TMBIM1,
TMCO6, TMED7, TMED8, TMEFF1, TMEM116, TMEM126B, TMEM129, TMEM130, TMEM131L, TMEM132B, TMEM132C, TMEM150C, TMEM164, TMEM178A, TMEM184A, TMEM200A, TMEM231, TMEM234, TMEM250, TMEM263, TMEM276-ZFTRAF1, TMEM35A, TMEM59, TMEM60, TMEM61,
TMEM87B, TMOD2, TMPO, TMTC1, TMTC2, TMX4, TNS1, TOMM40L, TOP3A, TOP3B, TOR1B, TPD52L2, TPK1, TPST1, TRAF5, TRANK1, TRAPPC11, TRAPPC12, TRAPPC14, TRAPPC2, TRAPPC2L, TRAPPC8, TRERF1, TRIL, TRIM16,
TRIM27, TRIM3, TRIM34, TRIM45, TRIM6-TRIM34, TRIP11, TRIP4, TRIT1, TRMT2A, TRPC1, TRPC3, TRPM3, TRPM7, TRPT1, TSHZ2, TSPAN13, TSPAN6, TSPAN7, TSR3, TTBK2, TTC21B, TTC27, TTC39A, TTC39C, TTC9,
TTF2, TTL, TTLL7, TUB, TUBE1, TUBGCP2, TUBGCP5, TUBGCP6, TUG1, TUNAR, TUT4, TWF2, TWSG1, TXNDC15, TYRO3, UAP1, UBE2G2, UBE2J1, UBE2L6, UBQLN2, UBR2, UCHL5, UCP1, UCP2, UFD1,
UFL1, UGGT2, UGT8, UNC119B, UNC13C, UNC5C, UNC79, UNC80, UQCRC1, UQCRC2, URB1, USH1G, USH2A, USP14, USP21, USP32, USP35, USP47, USP48, USP54, USP7, USP8, USP9Y, UTP15, UTP6,
UTRN, UTY, UXS1, VAC14, VASH1, VAV2, VDR, VEGFB, VEGFC, VHL, VIP, VIRMA, VPS26A, VPS39, VPS41, VPS53, VPS54, VPS72, VSTM2A, VWA8, VWC2L, VWF, WAPL, WASF1, WASHC2C,
WASHC4, WDPCP, WDR17, WDR31, WDR5, WDR62, WDR7, WIPF3, WIPI1, WIZ, WLS, WNT2, WNT2B, WNT5A, WNT9A, WRN, WWC3, WWP1, XBP1, XIAP, XKR4, XNDC1N, XRN1, XYLT2, YAF2,
YEATS4, YIPF6, YJEFN3, YPEL5, YTHDC2, YTHDF3, ZBED11, ZBTB11, ZBTB2, ZBTB21, ZBTB33, ZBTB46, ZBTB9, ZC3H11A, ZC3H11C, ZC3H6, ZC3HAV1L, ZCCHC2, ZCCHC4, ZDBF2, ZDHHC2, ZDHHC21, ZDHHC4, ZEB2, ZFAND4,
ZFAND5, ZFAND6, ZFAT, ZFHX2, ZFP14, ZFP91-CNTF, ZFPL1, ZFTA, ZFTRAF1, ZFYVE1, ZFYVE16, ZFYVE9, ZMYM4, ZMYND11, ZNF100, ZNF101, ZNF133, ZNF134, ZNF140, ZNF143, ZNF146, ZNF160, ZNF17, ZNF18, ZNF180,
ZNF185, ZNF202, ZNF22, ZNF221, ZNF224, ZNF227, ZNF234, ZNF253, ZNF260, ZNF268, ZNF274, ZNF276, ZNF280C, ZNF286A, ZNF287, ZNF302, ZNF319, ZNF32, ZNF326, ZNF334, ZNF337, ZNF341, ZNF354A, ZNF382, ZNF407,
ZNF410, ZNF416, ZNF419, ZNF436, ZNF441, ZNF451, ZNF487, ZNF496, ZNF506, ZNF569, ZNF57, ZNF570, ZNF594, ZNF595, ZNF597, ZNF606, ZNF639, ZNF654, ZNF655, ZNF675, ZNF692, ZNF70, ZNF704, ZNF709, ZNF718,
ZNF736, ZNF792, ZNF799, ZNF8, ZNF805, ZNF823, ZNF827, ZNF84, ZNF891, ZNG1A, ZNRF3, ZRANB2, ZRANB3, ZSWIM3

Targets supported by HITS-CLIP, Luciferase Reporter Assay (2):
E2F6 TGFBR2

Targets supported by HITS-CLIP, Luciferase Reporter Assay, PAR-CLIP (2):
- CREB1 (cAMP responsive element binding protein 1)
- MAPKAPK5 (MAPK activated protein kinase 5)

Targets supported by HITS-CLIP, Luciferase Reporter Assay, PAR-CLIP, Western Blot, qPCR (1):
- NFE2L2 (NFE2 like bZIP transcription factor 2)

Targets supported by HITS-CLIP, Luciferase Reporter Assay, PAR-CLIP, qCLASH (3):
- ZBTB10 (zinc finger and BTB domain containing 10)
- CNOT7 (CCR4-NOT transcription complex subunit 7)
- WEE1 (WEE1 G2 checkpoint kinase)

Targets supported by HITS-CLIP, Luciferase Reporter Assay, PAR-CLIP, qPCR (2):
ABCA1 PDS5B

Targets supported by HITS-CLIP, Microarrays (215):
ABCD2, ABI3BP, ACAP3, ADAM32, ADAMTSL3, ADCY2, ADGRB3, ADGRF5, ADGRL4, ANGPTL2, ANKRD1, ANKRD28, ANO4, APLP1, APOD, ARHGEF6, ARNT2, ASB15, ATP7A, ATP8A1, BASP1, BIN3, BMP8A, BRSK2, C4BPB,
CACNA1C, CCDC144A, CCDC3, CCNA1, CDH5, CELA3A, CELF5, CHL1, CNTN1, CNTNAP1, COL5A2, CORO1A, CPSF2, CRISP2, CSNK1G2, CTBP2, CTSH, CYP24A1, DAPK3, DCX, DGKG, DLL4, DNAAF11, DNM1, DNM3,
DOCK3, DPT, DPYSL5, DTX1, DYNC2I1, E2F5, EFNA5, EGR3, EHD3, ERAP1, ERBB4, ERI3, FAM149A, FAT3, FCGR1A, FRRS1L, FSTL3, FYCO1, GABRB2, GABRB3, GABRG2, GAL3ST3, GAS1, GIMAP1, GPM6A,
GPR158, GPR26, GPR37, GPRASP1, GRM5, H1-0, HSD3B7, HSPBP1, IFITM10, IGLON5, IKZF1, ILDR2, INPP4B, IRAK3, ITGA7, ITGBL1, JAM2, KCNJ3, KCNJ6, KCNK2, KCTD12, KRT83, KYNU, LDB2, LHPP,
LMO3, LMOD2, LONRF2, LRRC4C, LRRK2, LYPD1, LYPD6, MAGEE1, MAPK13, MATN3, MKS1, MSH4, MTMR6, MYBPC3, MYH6, MYLK3, MYO10, NALF1, NBEAL2, NCALD, NCK1, NCR3LG1, NEXMIF, NHS, NKX3-2,
NLGN4X, NPAS3, NRAP, NSUN7, NTN4, NTRK3, NYAP2, OPCML, PCDH12, PCIF1, PCLO, PDE10A, PDE4DIP, PDK1, PEG3, PKIG, PLA2R1, PLAT, PLXNA3, PLXNA4, POLK, POLR3E, POU3F2, PPP1R12B, PPP1R13B,
PPP1R16B, PPP1R17, PRR16, PSD4, PTGR3, PTPN13, RAB37, RAD51D, RANBP3L, RBM24, REG1A, REPS2, RGS9, RNF150, RP2, RPGRIP1, RUNDC1, RUNX1T1, SAMD4A, SCG5, SCN2A, SCNN1A, SELENOM, SEMA6D, SEPTIN3,
SFXN3, SHISA6, SHROOM4, SLC16A14, SLC35F1, SLC7A14, SLITRK3, SMIM14, SNTA1, SOHLH2, SOX3, SPA17, SPAG1, SPATA6, ST8SIA3, STC1, STRADA, SVEP1, TBR1, TCP11L2, THBS2, THSD7A, TIMP1, TMEM170B, TMEM268,
TRIM68, TSGA10, TSHZ1, VASN, VLDLR, WNK3, ZNF251, ZNF385B, ZNF385D, ZNF41, ZNF418, ZNF518B, ZNF546, ZNF579, ZNF804A

Targets supported by HITS-CLIP, Microarrays, PAR-CLIP (126):
RRAGD, ACO2, GLIS2, SNAP91, PURA, CPT1A, SCN1A, PITPNM2, LAMB3, LDLRAD3, FBN2, EYA1, SAMD9L, LRP1, STRN4, SLC25A22, STING1, EHF, PAX9, NAP1L2, FAM168A, LRPAP1, HSPH1, HINT3, PHF2,
PAPPA, PCNX3, SMDT1, NFIC, CTDSP1, TRMT9B, FLT1, NSMF, ZSWIM4, SZT2, DDR2, CLINT1, DYNC2LI1, DPYSL3, TRPS1, PRSS8, RNF182, UGDH, NAGA, MYH9, UBXN6, GSK3A, B4GALT6, FCMR, DNAJB1,
PLA2G15, SOX11, BCL9, AKT1, CELSR2, ZNF275, HDHD2, RNF130, NCKAP5L, SLFN5, SGMS1, PBX2, INSIG1, L3MBTL2, GPC4, SYT4, C2CD2, KCNQ3, CDK18, STX5, RASSF5, TAGLN2, SHPK, BAP1, ERC1,
MYO1C, DNAJA4, PROCR, BTN3A3, CAMTA2, ZNF483, CCNG1, ATP5F1A, FAM120C, NEURL1B, HOXA5, TSPYL4, MPZL3, FAAH, ZNF462, SEMA6A, MAP3K5, RNFT2, ADRB2, FHL2, ISL1, KDM5B, MAP3K14, FBXL16, RNF141,
SLCO3A1, MAP7, FOXA1, TANC2, SRGAP1, ICAM5, ANKRD33B, MLXIP, INHBB, MIGA2, SGSM2, FCGBP, LIMS1, CDH11, PLEKHM1, NEDD9, ITSN2, COL12A1, TSC2, FAR1, PEX6, BCL6, DLGAP4, SPINT1, CBX2,
JPH1

Targets supported by HITS-CLIP, Microarrays, PAR-CLIP, qCLASH (26):
- AGRN (agrin)
- ARHGEF12 (Rho guanine nucleotide exchange factor 12)
- BICC1 (BicC family RNA binding protein 1)
- BRPF3 (bromodomain and PHD finger containing 3)
- CDC42BPB (CDC42 binding protein kinase beta)
- HGS (hepatocyte growth factor-regulated tyrosine kinase substrate)
- ARMC5 (armadillo repeat containing 5)
- CHAC1 (ChaC glutathione specific gamma-glutamylcyclotransferase 1)
- HIP1 (huntingtin interacting protein 1)
- KMT2B (lysine methyltransferase 2B)
- MINPP1 (multiple inositol-polyphosphate phosphatase 1)
- CABLES2 (Cdk5 and Abl enzyme substrate 2)
- TXNIP (thioredoxin interacting protein)
- DOCK10 (dedicator of cytokinesis 10)
- FLNC (filamin C)
- TADA2B (transcriptional adaptor 2B)
- LIMK1 (LIM domain kinase 1)
- PGD (phosphogluconate dehydrogenase)
- KRT80 (keratin 80)
- HSPG2 (heparan sulfate proteoglycan 2)
- ZNF426 (zinc finger protein 426)
- FBN1 (fibrillin 1)
- FSTL1 (follistatin like 1)
- CAD (carbamoyl-phosphate synthetase 2, aspartate transcarbamylase, and dihydroorotase)
- PDE7B (phosphodiesterase 7B)
- TAF4B (TATA-box binding protein associated factor 4b)

Targets supported by HITS-CLIP, Microarrays, qCLASH (8):
SEZ6L2 AK5 ZNF282 IGFBP3 HIBADH VAT1L LMLN SLC27A1

Targets supported by HITS-CLIP, PAR-CLIP (2125):
AARS1, AATF, ABCB10, ABCC10, ABCC3, ABCC5, ABCF1, ABHD2, ABHD4, ABI1, ABL1, ACADS, ACBD5, ACLY, ACOT8, ACOX1, ACSL3, ACSL4, ACVR2B, ADAM22, ADAMTS10, ADAR, ADCY6, ADD1, ADGRA3,
ADGRL2, ADNP, ADNP2, ADPRS, ADRM1, ADSS2, AEN, AFAP1, AFDN, AFF1, AFF4, AFG3L2, AFTPH, AGAP1, AGAP3, AGO3, AGPAT1, AGPAT3, AGPAT5, AGTRAP, AHCTF1, AIMP2, AK3, AKAP10, AKAP11,
AKAP13, AKIRIN2, AKR7A2, AKT1S1, AKT2, AKT3, ALAS1, ALCAM, ALDH9A1, ALMS1, AMBRA1, AMD1, AMFR, AMIGO2, AMMECR1L, AMOTL1, AMPD2, ANGEL1, ANKFY1, ANKHD1-EIF4EBP3, ANKIB1, ANKRD12, ANKRD17, ANKRD26, ANKRD40,
ANP32B, ANXA1, ANXA3, AP1AR, AP1B1, AP1G1, AP2A1, AP2A2, AP2B1, AP3B1, AP3S2, AP4E1, AP4M1, APAF1, APEH, APH1A, API5, APLP2, APOO, APOOL, APTX, ARAP1, ARAP2, ARF3, ARF6,
ARFGAP2, ARFGEF1, ARFGEF3, ARFIP1, ARFIP2, ARHGAP12, ARHGAP21, ARHGAP23, ARHGAP26, ARHGAP29, ARHGAP32, ARHGAP35, ARHGAP5, ARHGEF17, ARID2, ARID3A, ARID5B, ARIH2, ARK2N, ARL5B, ARMH3, ARPC4, ARPP19, ARRDC1, ASAP1,
ASB7, ASCC3, ASH1L, ASH2L, ASNS, ASTN2, ASXL2, ATAD2, ATF1, ATF2, ATF4, ATF7IP, ATG2A, ATG2B, ATG4C, ATG4D, ATG7, ATIC, ATL2, ATP11A, ATP13A2, ATP1A3, ATP2A3, ATP2B4, ATP5MK,
ATP6AP1, ATP6AP2, ATP6V0A1, ATP6V0B, ATP6V0E1, ATP6V1B2, ATP6V1C1, ATP6V1D, ATP6V1H, ATPAF1, ATRN, ATXN1, ATXN7L3, AUP1, B3GNT7, B4GALNT3, B4GALT3, B4GALT4, BABAM2, BACC1, BACE1, BAG2, BAG4, BAHD1, BARD1,
BAZ1A, BAZ2B, BBX, BCAR1, BCAR3, BCAT1, BCL11B, BCL2L1, BCL7A, BCOR, BCORL1, BDNF, BDP1, BEND3, BHLHE22, BIRC5, BLOC1S2, BLOC1S4, BLOC1S5, BLTP1, BLTP3A, BMI1, BMP8B, BNIP3, BNIP3L,
BOD1L1, BRAF, BRD10, BRD3, BRD4, BRD8, BRF1, BRI3BP, BRWD1, BSG, BSN, BTBD3, BTF3L4, BTG1, BTN3A1, BTN3A2, BUB3, C18orf32, C1GALT1, C2CD2L, C2CD3, C5orf24, C6orf132, C9orf78, CA12,
CABIN1, CABLES1, CACHD1, CACNA1H, CACNA2D3, CACNB2, CACUL1, CALR, CALU, CAMK1, CAMK1D, CAMKK2, CAMSAP1, CAND1, CANT1, CAP1, CAPN15, CAPRIN2, CAPZB, CARM1, CASC3, CAT, CBFA2T3, CBL, CBLB,
CBX1, CBX5, CBX6, CCDC47, CCDC71L, CCN3, CCND2, CCND3, CCNF, CCNI, CCNJ, CCNT2, CCSAP, CCT2, CCT6A, CCT7, CCT8, CD276, CD2AP, CD4, CD46, CD63, CD69, CD81, CD99L2
